GO term: phosphatidylinositol-3,4-bisphosphate 3-phosphatase activity
Species: Mus musculus
Database: Gene Ontology annotations
Description: Catalysis of the reaction: 1-phosphatidyl-1D-myo-inositol 3,4-bisphosphate + H2O = 1-phosphatidyl-1D-myo-inositol 4-phosphate + phosphate.
Identifier: GO:0051800
Parent terms: is a phosphatidylinositol-3,4-bisphosphate phosphatase activity
Aspect: molecular function
Evidence codes: IEA electronic annotation; ISO sequence orthology; ISS sequence or structural similarity

Genes annotated directly (1):
- Pten (phosphatase and tensin homolog): enables, IEA; ISS; ISO
